Organism: Homo sapiens
Source: Enrichr library Rare Diseases AutoRIF Gene Lists
Set type: genes associated with a disease
Resource: https://amp.pharm.mssm.edu/geneshot/

Genes (101):
ABO ADM AFP AIP ANG APC ARC ARID1A BAD BAP1 BAX BID BIRC5 BRAF BRCA1 BTC CASP3 CASP8 CCK CCND1 CCS CD24 CD34 CD4 CD44
CD68 CDH1 CDK4 CDKN1A CDKN1B CDKN2A CDX2 CEACAM5 CRP CTNNB1 CXCR4 DCC EGF EGFR EPCAM ERBB2 EZH2 FAS FGFR2 GAN GEM GPC3 GPI GRP HCCS
HGF HIF1A HP HPD IDH1 IDH2 IL6 INHA ITCH KIT KRAS KY MARCO MCL1 MKI67 MMP2 MMP9 MTOR MUC1 MUC2 MUC5AC MUC6 MVD MYC NODAL
NOTCH1 NRAS PBRM1 PCCA PCNA PIK3CA POR PROM1 PTEN PTGS2 REN RHO ROS1 S100A4 S100P SMAD4 SRC STAT3 TERT TGFB1 TNF TP53 VEGFA VEGFC XIAP
YAP1

Gene set: Intrahepatic cholangiocarcinoma
